# dolichyl-diphosphooligosaccharide-protein glycotransferase activity

Organism: Bos taurus
Source: Gene Ontology annotations
Aspect: molecular function
Evidence codes: IBA biological aspect of ancestor; IEA electronic annotation; ISS sequence or structural similarity

Catalysis of the reaction: dolichyl diphosphooligosaccharide + protein L-asparagine = dolichyl diphosphate + a glycoprotein with the oligosaccharide chain attached by glycosylamine linkage to protein L-asparagine.

Genes annotated directly (2):
- STT3A (STT3 oligosaccharyltransferase complex catalytic subunit A): enables, IEA; ISS; IBA
- STT3B (STT3 oligosaccharyltransferase complex catalytic subunit B): enables, IEA

Identifier: GO:0004579
Synonyms: asparagine N-glycosyltransferase activity; dolichyl-diphosphooligosaccharide-protein glycosyltransferase activity; dolichyl-diphosphooligosaccharide:protein-L-asparagine oligopolysaccharidotransferase activity; dolichyldiphosphooligosaccharide-protein glycosyltransferase activity; dolichyldiphosphooligosaccharide-protein oligosaccharyltransferase activity; dolichyldiphosphoryloligosaccharide-protein oligosaccharyltransferase activity
Parent terms: is a oligosaccharyl transferase activity
